Organism: Pseudomonas aeruginosa PAO1
Source: Gene Ontology annotations
Aspect: cellular component
Evidence codes: IEA electronic annotation

Genes annotated directly (1):
- PA1496: part of, IEA

GO term: voltage-gated potassium channel complex
A protein complex that forms a transmembrane channel through which potassium ions may cross a cell membrane in response to changes in membrane potential.
Identifier: GO:0008076
Synonyms: voltage gated potassium channel complex; voltage-dependent potassium channel complex; voltage-sensitive potassium channel complex
Parent terms: is a potassium channel complex; is a plasma membrane protein complex
